Organism: Homo sapiens
Source: DSigDB
Evidence: kinase inhibitor profiling, Roche panel

Targets (4):
- CDC7 (cell division cycle 7): Ki 1.99526 nM
- DYRK1A (dual specificity tyrosine phosphorylation regulated kinase 1A): Ki 6.30957 nM
- FLT3 (fms related receptor tyrosine kinase 3): Ki 10.0 nM
- PRKX (protein kinase cAMP-dependent X-linked catalytic subunit): Ki 10.0 nM

Compound: Kinome_225
